Organism: Homo sapiens
Source: Enrichr library GO Biological Process 2026
Set type: genes annotated to a Gene Ontology biological process
Resource: http://www.geneontology.org/

Genes (70):
- MAP1LC3A (microtubule associated protein 1 light chain 3 alpha)
- TP53INP2 (tumor protein p53 inducible nuclear protein 2)
- SPG11 (SPG11 vesicle trafficking associated, spatacsin)
- STING1 (stimulator of interferon response cGAMP interactor 1)
- ATG4C (autophagy related 4C cysteine peptidase)
- RAB1B (RAB1B, member RAS oncogene family)
- AMBRA1 (autophagy and beclin 1 regulator 1)
- BECN2 (beclin 2)
- ATG4B (autophagy related 4B cysteine peptidase)
- ATP2A2 (ATPase sarcoplasmic/endoplasmic reticulum Ca2+ transporting 2)
- UBQLN1 (ubiquilin 1)
- WIPI1 (WD repeat domain, phosphoinositide interacting 1)
- RAB19 (RAB19, member RAS oncogene family)
- ULK3 (unc-51 like kinase 3)
- RUFY4 (RUN and FYVE domain containing 4)
- TRIM32 (tripartite motif containing 32)
- AP4M1 (adaptor related protein complex 4 subunit mu 1)
- WDR45 (WD repeat domain 45)
- TRAF6 (TNF receptor associated factor 6)
- RAB43 (RAB43, member RAS oncogene family)
- ZFYVE26 (zinc finger FYVE-type containing 26)
- ULK1 (unc-51 like autophagy activating kinase 1)
- GABARAPL1 (GABA type A receptor associated protein like 1)
- ATG9A (autophagy related 9A)
- ATG12 (autophagy related 12)
- ATG3 (autophagy related 3)
- PACS2 (phosphofurin acidic cluster sorting protein 2)
- ATG2A (autophagy related 2A)
- VMP1 (vacuole membrane protein 1)
- RAB23 (RAB23, member RAS oncogene family)
- ATG14 (autophagy related 14)
- STX12 (syntaxin 12)
- TMEM41B (transmembrane protein 41B)
- RAB33A (RAB33A, member RAS oncogene family)
- MAP1LC3C (microtubule associated protein 1 light chain 3 gamma)
- TP53INP1 (tumor protein p53 inducible nuclear protein 1)
- PIK3C3 (phosphatidylinositol 3-kinase catalytic subunit type 3)
- WIPI2 (WD repeat domain, phosphoinositide interacting 2)
- MAP1LC3B2 (microtubule associated protein 1 light chain 3 beta 2)
- UBQLN2 (ubiquilin 2)
- RAB1A (RAB1A, member RAS oncogene family)
- GABARAP (GABA type A receptor-associated protein)
- ATG101 (autophagy related 101)
- ATP13A2 (ATPase cation transporting 13A2)
- RAB35 (RAB35, member RAS oncogene family)
- RB1CC1 (RB1 inducible coiled-coil 1)
- ATG13 (autophagy related 13)
- ATG7 (autophagy related 7)
- DNAJC16 (DnaJ heat shock protein family (Hsp40) member C16)
- ATG2B (autophagy related 2B)
- MAP1LC3B (microtubule associated protein 1 light chain 3 beta)
- ATG5 (autophagy related 5)
- RAB33B (RAB33B, member RAS oncogene family)
- ATG10 (autophagy related 10)
- UBXN2A (UBX domain protein 2A)
- ATG4A (autophagy related 4A cysteine peptidase)
- RAB7A (RAB7A, member RAS oncogene family)
- GABARAPL2 (GABA type A receptor associated protein like 2)
- ULK2 (unc-51 like autophagy activating kinase 2)
- IRGM (immunity related GTPase M)
- EMC6 (ER membrane protein complex subunit 6)
- ATG16L2 (autophagy related 16 like 2)
- WDR45B (WD repeat domain 45B)
- NSFL1C (NSFL1 cofactor)
- ATG9B (autophagy related 9B)
- UBXN2B (UBX domain protein 2B)
- ATG16L1 (autophagy related 16 like 1)
- BECN1 (beclin 1)
- ELAPOR1 (endosome-lysosome associated apoptosis and autophagy regulator 1)
- ATG4D (autophagy related 4D cysteine peptidase)

Gene list: Autophagosome Organization (GO:1905037)
